GO term: cholesterol metabolic process
Species: Canis lupus familiaris
Database: Gene Ontology annotations
Description: The chemical reactions and pathways involving cholesterol, cholest-5-en-3 beta-ol, the principal sterol of vertebrates and the precursor of many steroids, including bile acids and steroid hormones. It is a component of the plasma membrane lipid bilayer and of plasma lipoproteins and can be found in all animal tissues.
Identifier: GO:0008203
Synonyms: cholesterol metabolism
Parent terms: is a sterol metabolic process; is a secondary alcohol metabolic process
Child terms with annotated genes: cholesterol biosynthetic process (21); cholesterol catabolic process (2)
Aspect: biological process
Evidence codes: IBA biological aspect of ancestor; IEA electronic annotation; ISS sequence or structural similarity

Genes annotated directly (3):
- CLN6 (CLN6 transmembrane ER protein): involved in, ISS; IEA
- CLN8 (CLN8 transmembrane ER and ERGIC protein): involved in, ISS
- NSDHL (NAD(P) dependent 3-beta-hydroxysteroid dehydrogenase NSDHL): involved in, IBA

Genes annotated directly: involved in, IEA (21):
- ABCA1 (ATP binding cassette subfamily A member 1)
- ABCA5 (ATP binding cassette subfamily A member 5)
- ANGPTL3 (angiopoietin like 3)
- APOB (apolipoprotein B)
- APOE (apolipoprotein E)
- CYP1A2 (cytochrome P450 family 1 subfamily A member 2)
- CYP24A1 (cytochrome P450 family 24 subfamily A member 1)
- CYP27A1 (cytochrome P450 family 27 subfamily A member 1)
- CYP27B1 (cytochrome P450 family 27 subfamily B member 1)
- ERLIN1 (ER lipid raft associated 1)
- ERLIN2 (ER lipid raft associated 2)
- FDXR (ferredoxin reductase)
- GBA1 (glucosylceramidase beta 1)
- GBA2 (glucosylceramidase beta 2)
- LIPE (lipase E, hormone sensitive type)
- PIP4P1 (phosphatidylinositol-4,5-bisphosphate 4-phosphatase 1)
- SCAP (SREBF chaperone)
- SOAT1 (sterol O-acyltransferase 1)
- SQLE (squalene epoxidase)
- STAR (steroidogenic acute regulatory protein)
- SULT2B1 (sulfotransferase family 2B member 1)

Genes annotated directly: involved in, IBA; IEA (8):
APOA1, APOA4, APOA5, APOF, CYP11A1, CYP11B1, CYP27C1, SOAT2

Further genes annotated to more specific terms (21):
SC5D, EBP, MVK, DHCR7, G6PD, CYP7A1, IDI1, MVD, INSIG1, LBR, LSS, CYP46A1, FDPS, DHCR24, INSIG2, FDFT1, ARV1, HSD17B7, TM7SF2, PMVK, HMGCS1
